Compounds and their targets, DGIdb
Organism: Homo sapiens
Each line gives the genes, then the name.

YES1 (DTC) -> GW300660X
YES1 (DTC) -> GW782612X
YES1 (DTC) -> SB-278539
YES1 (DTC) -> GW810372X
YES1 (DTC) -> GW642138X
YES1 (DTC) -> GW561436X
YES1 (DTC) -> GSK-1030061A
YES1 (DTC) -> GSK-711701A
YES1 (DTC) -> SB-236687
YES1 (DTC) -> SB-242717
YES1 (DTC) -> SB-633825
YES1 (DTC) -> GSK-312948A
YES1 (DTC) -> SKF-62604
YES1 (DTC) -> SB-725317
YES1 (DTC) -> GW837331X
YES1 (DTC) -> GW784684X
YES1 (DTC) -> SB-711237
YES1 (DTC) -> GW785804X
YES1 (DTC) -> GSK-1030062A
YES1 (DTC) -> GSK-1030058A
YES1 (DTC) -> GW809897X
YES1 (DTC) -> GSK-270822A
YES1 (DTC) -> GW703087X
YES1 (DTC) -> SB-358518
YES1 (DTC) -> GW828525X
YES1 (DTC) -> GW280670X
YES1 (DTC) -> GW513184X
YES1 (DTC) -> GW711782X
YES1 (DTC) -> SB-242718
YES1 (DTC) -> GW589933X
YES1 (DTC) -> GW874091X
YES1 (DTC) -> UNC10112764A
YES1 (DTC) -> GW581744X
YES1 (DTC) -> GW831091X
YES1 (DTC) -> SB-264865
YES1 (DTC) -> GW643971X
YES1 (DTC) -> GW786460X
YES1 (DTC) -> GSK-586581A
YES1 (DTC) -> SB-216385
YES1 (DTC) -> GSK-299115A
